# Congenital Hypoplasia Of Clavicle

Organism: Homo sapiens
Source: Harmonizome dataset DisGeNET Gene-Disease Associations
Set type: disease
Association: gene-disease associations curated from genetic association studies
Measurement: genetic association by data aggregation from genome-wide association and other genetic association studies

Genes (28):
- ATP7A (ATPase copper transporting alpha)
- B4GALT7 (beta-1,4-galactosyltransferase 7)
- BCOR (BCL6 corepressor)
- BGN (biglycan)
- DCHS1 (dachsous cadherin-related 1)
- DYNC2LI1 (dynein cytoplasmic 2 light intermediate chain 1)
- FAT4 (FAT atypical cadherin 4)
- FBXL3 (F-box and leucine rich repeat protein 3)
- FGFR2 (fibroblast growth factor receptor 2)
- FIG4 (FIG4 phosphoinositide 5-phosphatase)
- FLNA (filamin A)
- HOXD13 (homeobox D13)
- IDUA (alpha-L-iduronidase)
- LMNA (lamin A/C)
- MSX2 (msh homeobox 2)
- NAA10 (N-alpha-acetyltransferase 10, NatA catalytic subunit)
- PIN1 (peptidylprolyl cis/trans isomerase, NIMA-interacting 1)
- PORCN (porcupine O-acyltransferase)
- RPTOR (regulatory associated protein of MTOR complex 1)
- RSPO2 (R-spondin 2)
- RUNX2 (RUNX family transcription factor 2)
- SRCAP (Snf2 related CREBBP activator protein)
- TBX3 (T-box transcription factor 3)
- TBX5 (T-box transcription factor 5)
- TRIP11 (thyroid hormone receptor interactor 11)
- TWIST1 (twist family bHLH transcription factor 1)
- XYLT1 (xylosyltransferase 1)
- ZMPSTE24 (zinc metallopeptidase STE24)

Link: https://www.disgenet.org/browser/0/1/0/C0426799
